Organism: Homo sapiens
Source: Enrichr library Rare Diseases AutoRIF ARCHS4 Predictions
Set type: genes associated with a disease
Resource: https://amp.pharm.mssm.edu/geneshot/

Genes (200):
ABL1, ACACA, ACIN1, ACLY, ACTN4, AGRN, AHCY, AKT1, AKT1S1, ANKRD52, AP3D1, ARFGAP1, ARHGAP35, ARHGEF16, ATN1, ATXN2L, BAG6, BCAR1, BCL9, BCL9L, BLTP2, CAD, CARM1, CCAR2, CCDC85C,
CDC42BPB, CDK16, CENPB, CEP170B, CHD4, CHERP, CHPF, CIC, CLUH, CNOT12, CNOT3, COL18A1, CPSF1, CTNNA1, DAG1, DBN1, DCAF15, DDX42, DHX37, DIDO1, DLG5, DVL3, EEF2, EHMT2, EIF3B,
EIF4G1, EP400, EPHB4, ERF, ESRP2, EXOC7, FBRSL1, FBXL19, FKBP10, FOXM1, FRAS1, FUBP3, FZD7, GANAB, GATAD2A, GBF1, GCN1, GPR107, GTF3C1, HCFC1, HDLBP, HNRNPA0, HNRNPL, HNRNPUL1, HUWE1,
HYOU1, ILF3, INCENP, INPPL1, INTS1, IPO4, IPO7, IRS1, KDM5C, KHSRP, KMT2B, KPNB1, LAMA5, LAMB2, LARGE2, LARP1, LMNB2, LRP5, LRRC59, LSR, LZTS2, MAZ, MLEC, MMP15, MPRIP,
MTA1, MYBBP1A, MYO1C, NACC1, NCOR2, NDST1, NFE2L1, NOMO1, NOMO3, NOP9, NSD1, NT5DC2, PBX2, PCNX3, PHRF1, PIEZO1, PIK3R2, PIP5K1A, PKD1P1, PLCG1, PLXNA1, PLXNB2, POLR2A, POLRMT, POM121,
PRPF8, PRR12, PRRC2A, PRRC2B, PTBP1, PTK7, PTPN23, PTPRF, PTPRS, PYCR1, RAD23B, RAI1, RANGAP1, RBM15B, RCC2, REXO1, RHBDF1, RP11-958N24.1, RYK, SACK1H, SBF1, SCAF1, SCRIB, SEC61A1, SELENON,
SEPTIN9, SERPINH1, SETD1A, SIN3B, SKI, SLC12A4, SLC16A1, SLC1A5, SLC26A1, SLC39A7, SLC4A2, SLC7A1, SMARCD1, SMG5, SMPD4, SNRNP200, SPINDOC, SRCAP, SRRM2, STRN4, SUPT6H, TAOK2, TCF20, TCF3, TEAD2,
TEAD3, TEAD4, TJP1, TMEM132A, TNPO2, TNRC18, TRAF4, TRAF7, TRIM28, TRRAP, U2AF2, UBA1, UBFD1, UBTF, UPF1, USP22, VARS1, VAV2, VCL, WDR5, WDR6, WWC2, YAP1, ZBTB12, ZC3H7B

Gene list: Mental retardation short stature heart and skeletal anomalies
